Organism: Xenopus tropicalis
Source: Alliance of Genome Resources disease annotations
Evidence codes: IEA electronic annotation

Associated genes (1):
- scn1b (sodium channel, voltage gated, type I beta subunit): implicated via orthology, IEA based on SCN1B (Hsa)

Disease: generalized epilepsy with febrile seizures plus 1
A generalized epilepsy with febrile seizures plus that has material basis in heterozygous mutation in SCN1B on chromosome 19q13.11.
Identifier: DOID:0111302
Synonyms: GEFS+1; GEFSP1; GEFS, type 1; generalised epilepsy with febrile seizures plus 1; generalised epilepsy with febrile seizures plus type 1; generalized epilepsy with febrile seizures plus, type 1
Parent terms: is a generalized epilepsy with febrile seizures plus
